GO term: membrane to membrane docking
Species: Macaca mulatta
Database: Gene Ontology annotations
Description: The initial attachment of a membrane to a target membrane, mediated by proteins protruding from the two membranes. Docking requires only that the membranes come close enough for the proteins to interact and adhere.
Identifier: GO:0022614
Synonyms: membrane-membrane docking
Parent terms: is a membrane docking
Aspect: biological process
Evidence codes: IEA electronic annotation

Genes annotated directly: involved in, IEA (5):
ICAM1 EZR VCAM1 MSN ROCK1
